negative regulation of CD8-positive, alpha-beta T cell proliferation (GO:2000565)
Homo sapiens, miEAA, GO Annotations indirect mature

microRNAs (73):
hsa-miR-1205, hsa-miR-1253, hsa-miR-1275, hsa-miR-1296-3p, hsa-miR-15a-5p, hsa-miR-15b-5p, hsa-miR-16-1-3p, hsa-miR-16-5p, hsa-miR-1909-3p, hsa-miR-194-3p, hsa-miR-195-5p, hsa-miR-217-5p, hsa-miR-3150b-3p, hsa-miR-3202, hsa-miR-330-3p, hsa-miR-34a-5p, hsa-miR-34c-5p, hsa-miR-3926, hsa-miR-424-5p, hsa-miR-4418, hsa-miR-4434, hsa-miR-4447, hsa-miR-4472, hsa-miR-449a, hsa-miR-449b-5p,
hsa-miR-4516, hsa-miR-4525, hsa-miR-4533, hsa-miR-455-3p, hsa-miR-4651, hsa-miR-4665-5p, hsa-miR-4688, hsa-miR-4723-5p, hsa-miR-4784, hsa-miR-484, hsa-miR-486-3p, hsa-miR-497-5p, hsa-miR-5010-5p, hsa-miR-509-3-5p, hsa-miR-509-5p, hsa-miR-5698, hsa-miR-5703, hsa-miR-608, hsa-miR-6081, hsa-miR-6132, hsa-miR-615-3p, hsa-miR-625-5p, hsa-miR-6722-3p, hsa-miR-6743-5p, hsa-miR-6751-5p,
hsa-miR-6752-5p, hsa-miR-6756-5p, hsa-miR-6766-5p, hsa-miR-6803-5p, hsa-miR-6807-3p, hsa-miR-6825-5p, hsa-miR-6835-3p, hsa-miR-6835-5p, hsa-miR-6836-5p, hsa-miR-6838-5p, hsa-miR-6842-5p, hsa-miR-6870-5p, hsa-miR-7106-5p, hsa-miR-7109-5p, hsa-miR-7110-5p, hsa-miR-7111-5p, hsa-miR-759, hsa-miR-765, hsa-miR-8087, hsa-miR-922, hsa-miR-92a-2-5p, hsa-miR-92a-3p, hsa-miR-944
